MAPK1 (mitogen-activated protein kinase 1)
Homo sapiens, KEA3, PTMsigDB library

Content: substrates from PTMsigDB

Substrates (190):
ABI1, ADAM17, AKAP4, ALOX5, APBB1, AR, ARHGEF2, ARRB1, ARRB2, ASB2, ATF2, BAD, BANP, BCL2, BCL2L11, BCL6, BMF, BRAF, CAD, CALD1, CAPN2, CASP8, CASP9, CCDC88A, CCNB1,
CDCA5, CDK2, CDKN1A, CDKN1B, CEBPA, CEBPB, CENPE, CEP55, CIC, CIITA, COPS6, CREBBP, CSNK2A1, CTTN, DAPK1, DAZAP1, DLG2, DNM1L, DUSP1, DUSP16, DUSP5, DUSP6, DYRK1B, EGFR, EIF2AK2,
EIF2S1, EIF4EBP1, EIF4G1, ELK1, EP300, ERBB2, ERF, ERG, ESPL1, ESR1, ETS1, EWSR1, EXOC7, FBXW7, FGFR1, FOS, FOXO3, GAB1, GAB2, GATA6, GORASP2, GRB10, GSK3B, GTF2I, HDAC6,
HECTD3, HIF1A, HNRNPK, IER3, IL2RB, IRS1, KDM4B, KLF8, L1CAM, LCK, LIFR, LRP6, LYL1, MAFA, MAP2K1, MAPK1, MAPK7, MAPKAPK2, MAPKAPK5, MAPT, MARCKS, MBP, MCL1, MCRIP1, MCTS1,
MED1, MITF, MKNK1, MRTFA, MTMR2, MYC, MYLK, NCF1, NCF2, NCOA1, NCOA2, NCOA6, NDEL1, NEFL, NFATC4, NOX5, NOXA1, NR4A1, NR5A1, NUP153, NUP214, NUP50, PALLD, PARP1, PDE4B,
PDE4C, PDE4D, PDX1, PGK1, PGR, PITPNM1, PKM, PLA2G4A, PLCB1, PML, POU5F1, PPARG, PRDX6, PTPN12, PTPN7, PXN, RAMAC, RBM17, RGS19, RORA, RPS3, RPS6KA1, RPS6KA3, RPS6KA5, RPS6KB1,
RPTOR, RRAS2, RUNX1, RXRA, SH2B1, SLC6A4, SLC9A1, SMAD1, SMAD2, SMAD3, SNAI1, SNAI2, SORBS3, SOS1, SP1, SP3, SPHK1, SPHK2, SREBF1, SREBF2, STAT5A, STIM1, STMN3, TCF3, TERF2,
TGS1, TH, THRB, TOB1, TOP2A, TP53, TP53BP2, TPPP, TRAP1, TSC2, TTK, TWIST1, WASF2, WWC1, XBP1
